Pathway: TNFR1-mediated ceramide production
Species: Rattus norvegicus
Database: Reactome, Enrichment Map gene sets
Identifier: R-RNO-5626978.1
Note: members projected from human orthologs

Genes (6):
Rack1, Nsmaf, Smpd3, Smpd2, Tnf, Tnfrsf1a
